DMXL2
Homo sapiens, Enrichr library BioPlex 2017

Set type: proteins that physically interact with the named protein or belong to its complex
Resource: http://bioplex.hms.harvard.edu/

Genes (10):
- YBEY (ybeY metalloendoribonuclease)
- DEF8 (differentially expressed in FDCP 8 homolog)
- GLUL (glutamate-ammonia ligase)
- RP2 (RP2 activator of ARL3 GTPase)
- ANTXR1 (ANTXR cell adhesion molecule 1)
- TSPYL6 (TSPY like 6)
- NTAQ1 (N-terminal glutamine amidase 1)
- C1QTNF2 (C1q and TNF related 2)
- ROGDI (rogdi atypical leucine zipper)
- NPY2R (neuropeptide Y receptor Y2)
